GO term: cholestenol delta-isomerase activity
Species: Bos taurus
Database: Gene Ontology annotations
Description: Catalysis of the reaction: 5-alpha-cholest-7-en-3-beta-ol = 5-alpha-cholest-8-en-3-beta-ol.
Identifier: GO:0047750
Synonyms: cholestenol D-isomerase activity
Parent terms: is a intramolecular oxidoreductase activity, transposing C=C bonds
Aspect: molecular function
Evidence codes: IEA electronic annotation

Genes annotated directly (2):
- EBP (EBP cholestenol delta-isomerase): enables, IEA
- EBPL (EBP like): enables, IEA
